Organism: Homo sapiens
Source: GenCC gene-disease validity submissions

Genes (1):
- LRRC23 (leucine rich repeat containing 23): moderate (autosomal recessive, PanelApp Australia) PMID:37804054 PMID:38091523

Disease: spermatogenic failure 92
Identifier: MONDO:0970999
